KDM4A (Homo sapiens): relations recorded in MSigDB transcription factor motif sets

KDM4A has its expression controlled by CEBPB; EBF2; MAZ; MSX1; PAX4; POU2F1; STAT1; STAT2.